Disease: Paul-Chao neurodevelopmental syndrome
Species: Drosophila melanogaster
Database: Alliance of Genome Resources disease annotations
Description: An autosomal dominant intellectual developmental disorder characterized by global developmental delay, delayed walking, variably impaired intellectual development, and poor or absent speech that has material basis in heterozygous mutation in the PPFIA3 gene on chromosome 19q13.
Identifier: DOID:0070823
Synonyms: INTELLECTUAL DEVELOPMENTAL DISORDER WITH IMPAIRED SPEECH, DYSMORPHIC FACIES, AND BEHAVIORAL ABNORMALITIES; NEDPACH; PPFIA3-RELATED NEURODEVELOPMENTAL DISORDER
Parent terms: is a autosomal dominant intellectual developmental disorder; is a syndrome
Evidence codes: IEA electronic annotation

Associated genes (1):
- Liprin-alpha (Liprin-alpha): implicated via orthology, IEA based on PPFIA3 (Hsa)
